GO term: UDP-N-acetylglucosamine 4-epimerase activity
Species: Dictyostelium discoideum
Database: Gene Ontology annotations
Description: Catalysis of the reaction: UDP-N-acetyl-D-glucosamine = UDP-N-acetyl-D-galactosamine.
Identifier: GO:0003974
Parent terms: is a racemase and epimerase activity, acting on carbohydrates and derivatives
Aspect: molecular function
Evidence codes: IEA electronic annotation

Genes annotated directly (1):
- galE (UDP-glucose 4-epimerase): enables, IEA
